Organism: Homo sapiens
Source: GenCC gene-disease validity submissions

Genes (1):
- NFKB1 (nuclear factor kappa B subunit 1): definitive (autosomal dominant, ClinGen) PMID:7834752 PMID:25225457; strong (autosomal dominant, Labcorp Genetics (formerly Invitae)) PMID:26279205 PMID:29477724; strong (autosomal dominant, PanelApp Australia) PMID:7834752 PMID:26279205; supportive (autosomal dominant, Orphanet) PMID:36356849

Disease: immunodeficiency, common variable, 12
Identifier: MONDO:0014697
